Organism: Homo sapiens
Source: Human Phenotype Ontology gene annotations

Genes with this phenotype in their diseases (21):
- ALOXE3 (arachidonate epidermal lipoxygenase 3): Lamellar ichthyosis (ORPHA:313, occasional)
- FERMT1 (FERM domain containing kindlin 1): Kindler syndrome (OMIM:173650)
- LIPN (lipase family member N): Lamellar ichthyosis (ORPHA:313, occasional)
- SDR9C7 (short chain dehydrogenase/reductase family 9C member 7): Lamellar ichthyosis (ORPHA:313, occasional)
- TGM1 (transglutaminase 1): Lamellar ichthyosis (ORPHA:313, occasional)
- POMP (proteasome maturation protein): keratosis linearis-ichthyosis congenita-sclerosing keratoderma syndrome (OMIM:601952)
- SMARCAD1 (SNF2 related chromatin remodeling ATPase with DExD box 1): Absence of fingerprints-congenital milia syndrome (ORPHA:1658, occasional)
- GLE1 (GLE1 RNA export mediator): Lethal congenital contracture syndrome type 1 (ORPHA:1486, frequent)
- KRT1 (keratin 1): ichthyosis hystrix of Curth-Macklin (OMIM:146590, 2/5)
- NIPAL4 (NIPA like domain containing 4): Lamellar ichthyosis (ORPHA:313, occasional)
- ABCA12 (ATP binding cassette subfamily A member 12): Lamellar ichthyosis (ORPHA:313, occasional)
- TRPV3 (transient receptor potential cation channel subfamily V member 3): Olmsted syndrome 1 (OMIM:614594, 4/6)
- COL3A1 (collagen type III alpha 1 chain): Vascular Ehlers-Danlos syndrome (ORPHA:286, very rare)
- TP63 (tumor protein p63): Ankyloblepharon filiforme adnatum-cleft palate syndrome (ORPHA:1072, occasional)
- ASPRV1 (aspartic peptidase retroviral like 1): Lamellar ichthyosis (ORPHA:313, occasional)
- GJB2 (gap junction protein beta 2): Keratoderma hereditarium mutilans (ORPHA:494, very frequent); keratoderma hereditarium mutilans (OMIM:124500)
- LORICRIN (loricrin cornified envelope precursor protein): loricrin keratoderma (OMIM:604117, 11/11)
- KANK2 (KN motif and ankyrin repeat domains 2): wooly hair-palmoplantar keratoderma syndrome (OMIM:616099)
- SULT2B1 (sulfotransferase family 2B member 1): Lamellar ichthyosis (ORPHA:313, occasional)
- CYP4F22 (cytochrome P450 family 4 subfamily F member 22): Lamellar ichthyosis (ORPHA:313, occasional)
- ALOX12B (arachidonate 12-lipoxygenase, 12R type): Lamellar ichthyosis (ORPHA:313, occasional)

Further genes annotated to more specific terms (1):
- GJA1 (gap junction protein alpha 1)

Phenotype: Amniotic constriction ring
Annular constrictions around the digits, limbs, or trunk, occurring congenitally (sometimes causing intrauterine autoamputation) and also associated with a wide variety of disorders. Constrictive amniotic bands are the result of primary amniotic rupture, which can lead to entanglement of fetal tissue (especially limbs) in fibrous amniotic strands.
Identifier: HP:0009775
Synonyms: Amniotic bands; Congenital constriction band sequence; Pseudoainhum
Parent terms: is a Abnormal placental membrane morphology
Child terms with annotated genes: Digital constriction ring (2)
